Organism: Drosophila melanogaster
Source: Gene Ontology annotations
Aspect: molecular function
Evidence codes: IEA electronic annotation

Genes annotated directly (1):
- l(1)G0196 (lethal (1) G0196): enables, IEA

GO term: diphosphoinositol pentakisphosphate kinase activity
Catalysis of the reaction: ATP + diphospho-1D-myo-inositol-pentakisphosphate = ADP + bis(diphospho)-1D-myo-inositol-tetrakisphosphate. The isomeric configurations of the diphospho-1D-myo-inositol-pentakisphosphate (PP-IP5) and bis(diphospho)-1D-myo-inositol-tetrakisphosphate (bis-PP-IP4) are unknown.
Identifier: GO:0000829
Synonyms: inositol heptakisphosphate kinase activity; PP-IP5 kinase activity
Parent terms: is a phosphotransferase activity, phosphate group as acceptor; is a inositol phosphate kinase activity
Child terms with annotated genes: 5-diphosphoinositol pentakisphosphate 1-kinase activity (1)
